Disease: autosomal dominant intellectual developmental disorder 78
Species: Homo sapiens
Database: Rat Genome Database disease ontology annotations
Description: An autosomal dominant intellectual developmental disorder that is characterized by neurodevelopmental abnormalities including intellectual disability, language and motor delays, autism spectrum disorder, and epilepsy or seizures and that has material basis in heterozygous mutation in the INTS6 gene on chromosome 13q14.
Identifier: DOID:0081467
Synonyms: INTELLECTUAL DEVELOPMENTAL DISORDER, AUTOSOMAL DOMINANT 78
Parent terms: is a autosomal dominant intellectual developmental disorder
Evidence codes: IAGP association of genotype and phenotype

Genes annotated directly (1):
- INTS6 (integrator complex subunit 6): IAGP from ClinVar; IAGP from OMIM
